HMDB Metabolites of Enzymes
Organism: Homo sapiens
Source: Harmonizome
Biomolecular interactions between metabolites and proteins, such as processing enzymes, curated from literature

CL(22:5(4Z,7Z,10Z,13Z,16Z)/18:2(9Z,12Z)/18:2(9Z,12Z)/18:1(11Z)): APOH, CRLS1, LCLAT1
Gliquidone: ABCC8, KCNJ8
Dicloxacillin: CYP3A4, SLC15A1, SLC15A2
  A penicillin that has formula C19H17Cl2N3O5S. (Chemical Entities of Biological Interest Ontology, CHEBI_4511)
Brimonidine: ADRA2A, ADRA2B, ADRA2C, AOX1
  A quinoxaline derivative that has formula C11H10BrN5. (Chemical Entities of Biological Interest Ontology, CHEBI_3175)
Agomelatine: CYP1A2, CYP2C9, HTR2C, MTNR1A, MTNR1B
CL(20:4(5Z,8Z,11Z,14Z)/20:3(5Z,8Z,11Z)/18:2(9Z,12Z)/16:1(9Z)): APOH, CRLS1, LCLAT1
Docosa-4,7,10,13,16-pentaenoyl CoA: ACAA1, HADHB
(S)-3-Hydroxydodecanoyl-CoA: ECHS1, EHHADH, HADH, HADHA, HSD17B10, HSD17B4
Zolmitriptan: CYP1A2, HTR1A, HTR1B, HTR1D, HTR1F, MAOA
Acenocoumarol: CYP1A2, CYP2C19, CYP2C9, CYP3A4, VKORC1
Fludrocortisone: AR, NR3C2
  A mineralocorticoid that has formula C21H29FO5. (Chemical Entities of Biological Interest Ontology, CHEBI_50885)
D-Tartaric acid: ATP6V1C1, B3GAT1, HIF1AN
  The D-enantiomer of tartaric acid. (Chemical Entities of Biological Interest Ontology, CHEBI_15672)
Almitrine: ATP1A1
CL(22:5(7Z,10Z,13Z,16Z,19Z)/18:2(9Z,12Z)/18:2(9Z,12Z)/18:1(9Z)): APOH, CRLS1, LCLAT1
Salsalate: PTGS1, PTGS2
Oxytocin: LNPEP, MAFF, OXT, OXTR, PREP
  A cyclic nonapeptide hormone with amino acid sequence CYIQNCPLG that also acts as a neurotransmitter in the brain; the principal uterine-contracting and milk-ejecting hormone of the posterior pituitary. Together with the neuropeptide vasopressin, it is believed to influence social cognition and behaviour. (Chemical Entities of Biological Interest Ontology, CHEBI_7872)
9-cis-Retinoic acid: ALDH1A1, ALDH1A2, RXRA, RXRB, RXRG
  A retinoic acid in which the exocyclic double bonds have 7E,9Z,11E,13E geometry. (Chemical Entities of Biological Interest Ontology, CHEBI_50648)
N-Acetylserotonin: AANAT, ASMT
  A member of the class of hydroxyindoles that is the N-acetyl derivative of serotonin. (Chemical Entities of Biological Interest Ontology, CHEBI_17697)
Emtricitabine: DCK
Thromboxane A2: TBXA2R, TBXAS1
  A thromboxane which is produced by activated platelets and has prothrombotic properties: it stimulates activation of new platelets as well as increases platelet aggregation. (Chemical Entities of Biological Interest Ontology, CHEBI_15627)
Ethanolamine Oleate: CYP2E1, F12
Trospium: CHRM1, CYP2D6
Aflatoxin B1 diol: EPHX1
  A coumarin that has formula C17H14O8. (Chemical Entities of Biological Interest Ontology, CHEBI_82580)
(R)-Mevalonic acid-5-pyrophosphate: MVD, PMVK
Ampicillin: SLC15A1, SLC15A2, SLC22A5
  A penicillin in which the substituent at position 6 of the penam ring is a 2-amino-2-phenylacetamido group. (Chemical Entities of Biological Interest Ontology, CHEBI_28971)
LysoPE(14:0/0:0): ENPP2
4,8-Dimethylnonanoyl-CoA: CROT
  A medium-chain fatty acyl-CoA that results from the formal condensation of the thiol group of coenzyme A with the carboxy group of 4,8-dimethylnonanoic acid. (Chemical Entities of Biological Interest Ontology, CHEBI_63856)
Tropicamide: CHRM1, CHRM2, CHRM3, CHRM4
Dextromethorphan: CHRNA2, CYP2D6, GRIN3A, SIGMAR1, SLC6A4
  An organic heterotetracyclic compound that is morphinan substituted by a methoxy group at position 3 and a methyl group at position 7. It is used as an antitussive drug for suppressing cough. (Chemical Entities of Biological Interest Ontology, CHEBI_4470)
Thiethylperazine: DRD1, DRD2, DRD4
